# ZSCAN4 (zinc finger and SCAN domain containing 4)

Organism: Homo sapiens
Source: ChEA3, ARCHS4 co-expression library
Content: the 300 genes whose expression follows the factor's most closely across public RNA-seq samples

Co-expressed genes (300):
PRAMEF10, PRAMEF2, PRAMEF14, SNAI1P1, PRAMEF12, PRAMEF33, PRAMEF36P, PRAMEF28P, PRAMEF25, PRAMEF13, TRIM53AP, RFPL4A, MBD3L3, PRAMEF7, DUXA, TRIM43B, PRAMEF8, TRIM43, PRAMEF20, PRAMEF5, ZSCAN5C, TRIM49C, RFPL4B, TRIM53CP, TRIM49,
TRIM51BP, MBD3L2, SSU72L4, KDM4E, PRAMEF1, FAM90A28P, PRAMEF4, RFPL4AL1, ZSCAN5B, SSU72L5, SSU72L2, TRIM49D2, PRAMEF11, TRIM49D1, PRAMEF6, PRAMEF15, FAM90A27P, LEUTX, TRIM51, PRAMEF26, MBD3L5, PRELID3BP4, PRAMEF9, TRIM51CP, TRIM51FP,
KLF18, FRG2EP, TPRX2, CCNA1, DUXB, RFPL1, PRAMEF27, PRAMEF19, PRAMEF34P, ZNF735, PRAMEF22, TRIM48, ZSCAN5DP, HNRNPCL3, TPRX1, C1DP2, KHDC1P1, UBTFL7, PRAMEF18, TRIM64, SSU72L6, HNRNPCL1, C1DP4, FOXR1, UBTFL5,
UBTFL3, ZNF679, RFPL2, TRIM64FP, TRIM49B, KLF17, FRG2B, SSU72P6, PRAMEF17, HNRNPCL2, TRIM43CP, HNRNPCL4, BECN2, KHDC1L, ZNF280A, ZIM3, SSU72L3, FRG2C, DPRX, ARGFX, UBTFL1, BRDT, DPPA3, ZNF723, ATP5PBP7,
DPPA3P2, FRG2, UBTFL2, PRR23B, CCNE1, PRAMEF30P, ZNF296, PRAMEF32P, TRIM64DP, TRIM75, DPPA5, SOX15, IL17B, TRIM60, PRAMEF35P, SIAH1, KHDC3L, ATP1B3P1, TRIM64B, ALPG, PRSS58, TRIM53BP, NANOGNB, TRIM51G, RPS17P11,
FIGLA, GDF9, PKD1L3, PDCL3, MBD3L4, GIP, TRIM51EP, B3GALNT2P1, ZNF705G, TRIM51HP, ACTL8, ARL4D, C1DP3, ZNF728, ZNF705EP, OOSP2, TRIM61, ZNF705A, SSU72L1, MFSD2A, TRIM51DP, CFAP58, ZP4, FAM151A, ZNF705D,
ELOBP2, SSX4, SSX4B, FAM90A13, TCF24, KHDC1, MAJIN, ALG1L15P, TMEM92, LYPD4, SERTAD3, NAA11, BIK, GINS3, SNAPC2, DBR1, TRIAP1P1, ABCC6P1, MKRN4P, ZP2, EIF4A3P1, ZNF733P, ZNF716, SERTAD1, MAGEA2,
IGHEP1, SLC34A2, YRDC, NXF1, OOEP, MED26, GATA6, IZUMO1R, TFB2M, AURKC, GPATCH3, PRSS41, CUL2, DPPA2, PABPN1L, HYLS1, SLC6A5, AMD1, ZNF479, DDIAS, FAM90A12, SSX6P, FAM90A14, CCNB1, UBE2C,
BZW1P2, MFAP1, UBTFL6, H1-1, ZNF394, ZNF534, USP29, EIF1AD, PRR23D1, SLC35E4, NUFIP1, SPMIP9, TIMM8A, STIL, OR8G5, RSPH10B, RFK, H1-7, HDGFL1, TAFA3, ZNF734P, NLRP13, TFIP11, IGHVII-44-2, MAGEA12,
SAP18, MSRA, VN2R19P, FAM90A24, YPEL2, NRBF2, PADI6, DNAJC15, TOR1B, TAF13, GTF2F1, SSX2, CPEB1, METTL21A, KLHL11, NOL9, ATG14, CCNJ, TBPL1, SPMAP2, ZNF597, FMR1NB, ZP3, PRR23D2, ZNF878,
RPSAP3, FRAT2, HHLA2, PRAMEF31P, RPL10L, MED6, ZSCAN5A, FTHL17, CENPA, SSX2B, SPATA2, FOXO1B, TAS1R1, DUSP12, FAM90A1, MYC, CT47B1, WDR47, ACOT11, OLA1P3, MFN1, CLLU1, EIF4A3, EID3, ZNF707,
GUSBP1, MAD2L1BP, MED19, COX4I2, MRLN, PHAX, FAM90A17, TOPORS, TRPC7, ZNF676, RHEBL1, FBXL12, OR8G3, FAM162B, RPS13, TFAP4, PNP, FBXO5, RPL39P40, RBMY1J, YY1, PRPF38A, CCDC148, SNUPN, ZNHIT3
